# PMC3494149 F6

Organism: Homo sapiens
Source: Enrichr library PFOCR Pathways 2023
Set type: genes read from a pathway figure of a published paper
Resource: https://pfocr.wikipathways.org/

Genes (9):
GIP TYR PVR IDH2 CIT MAL PALM UROS MDH2

Study: PMC3494149
